Gene list: MP:0004405 absent cochlear hair cells
Species: Mus musculus
Database: Enrichr library MGI Mammalian Phenotype 2017
Set type: genes associated with a phenotype

Genes (11):
- Atoh1 (atonal bHLH transcription factor 1)
- Atp2b2 (ATPase, Ca++ transporting, plasma membrane 2)
- KCNE1B
- Kcnq1 (potassium voltage-gated channel, subfamily Q, member 1)
- Lama2 (laminin, alpha 2)
- Myo15a (myosin XVA)
- Pou4f3 (POU domain, class 4, transcription factor 3)
- Slc26a4 (solute carrier family 26, member 4)
- Sox2 (SRY (sex determining region Y)-box 2)
- Tmprss3 (transmembrane protease, serine 3)
- Ush1g (USH1 protein network component sans)
